Organism: Arabidopsis thaliana
Source: Gene Ontology annotations
Aspect: biological process
Evidence codes: IMP mutant phenotype

Genes annotated directly (3):
- ERA1 (Prenyltransferase family protein): acts upstream of or within, IMP PMID:28330935
- CYCH;1 (cyclin H;1): acts upstream of or within, IMP PMID:23656895
- HA1 (H[+]-ATPase 1): acts upstream of or within, IMP PMID:27261063

Shown not to apply (1):
- AT5G67385 (Phototropic-responsive NPH3 family protein): involved in, IMP PMID:27578868

GO term: stomatal opening
The process of opening of stomata, pores in the epidermis of leaves and stems bordered by two guard cells and serving in gas exchange.
Identifier: GO:1990069
Parent terms: is a stomatal movement
